Organism: Homo sapiens
Source: DisGeNET, all sources
Class: Disease or Syndrome

Score 0.3 or more (1):
LHB

Score 0.1 to 0.3 (8):
GNRHR, CSHL1, NR5A1, GHRH, GNRH1, KISS1, TACR3, KISS1R

Disease: Isolated lutropin deficiency (disorder)
UMLS: C0271582
